GO term: junctional membrane complex
Species: Bos taurus
Database: Gene Ontology annotations
Description: Complex formed in muscle cells between the membrane of the sarcoplasmic reticulum and invaginations of the plasma membrane (T-tubules).
Identifier: GO:0030314
Parent terms: is a protein-containing complex; part of sarcoplasm
Aspect: cellular component
Evidence codes: IBA biological aspect of ancestor; IEA electronic annotation; ISS sequence or structural similarity

Genes annotated directly (6):
- BAG5 (BAG cochaperone 5): part of, ISS; IEA
- JPH1 (junctophilin 1): part of, IEA; IBA
- JPH2 (junctophilin 2): part of, IEA
- JPH3 (junctophilin 3): part of, IEA; IBA
- JPH4 (junctophilin 4): part of, IEA; IBA
- RYR1 (ryanodine receptor 1): part of, IEA
